Organism: Homo sapiens
Source: Enrichr library Elsevier Pathway Collection
Set type: genes taking part in a curated pathway
Resource: http://www.transgene.ru/disease-pathways/

Genes (12):
CXCL8, CYSLTR1, CYSLTR2, GNAI1, IL4, MAP2K1, MAP2K2, MAPK1, MAPK3, PDPK1, PRKCE, RAF1

Set: Mast-Cell Activation without Degranulation through CYSLTR1/CYSLTR2 Signaling
